Organism: Homo sapiens
Source: Harmonizome dataset CCLE Cell Line Proteomics
Set type: cell line
Association: gene-cell line associations by differential expression of genes across cell lines
Measurement: protein expression by mass spectrometry

Genes (350):
MRPL55, DAB2IP, REV1, PITPNM1, TIMM8B, ELL, EPB41L1, ARL1, EXOSC2, AK5, MGAT2, STX16, DSTYK, MED8, SLCO4A1, DCAF16, GPRASP2, SCAND1, COPS3, NCAM1, ZNF207, ID1, SERPINB2, SGO2, CETN2,
B2M, ZNF346, SDR16C5, L2HGDH, FHOD1, WDR91, UQCRH, COL4A2, SCN11A, NCSTN, FLI1, NUDT15, ZBTB4, XPR1, CCN2, CDK4, KIAA0930, ARIH2, GSE1, TBC1D5, ANKLE2, CAPN15, RNF187, NAA50, KAT5,
ORC1, LRRC8E, GLUD2, ABCB4, APOC3, BICD1, STRN3, VDAC2, SCNM1, NME6, RNASEH2C, EXOC3L4, NAV1, CCT6A, PCNA, PECR, CTSL, AMIGO2, TPM3, KHDRBS1, SKA3, RHBDD2, POLR3K, SAMD4B, FGD3,
OSMR, ATP2A2, ITM2B, CXorf38, LOX, SLC38A2, DYNLRB1, TNRC6C, CELF2, BAZ1A, EREG, AKAP12, YWHAQ, AARSD1, ERF, SLX9, RAB6A, DMAC2, PARS2, ATP2B1, SDHB, SPINT1, MYLK, AFAP1, HSPB1,
E2F5, RNASEL, ERGIC3, EXOSC6, OSBPL9, HMOX1, HIBADH, SLC41A3, PTPN13, CCDC22, FAM221A, NFE2L1, PPP1CA, PLXNA3, CASP4, L3HYPDH, MYO1B, POTEF, PLAT, OSTC, C2orf69, GLRX, KIFAP3, KIDINS220, LIN7A,
ZCCHC24, GNB3, METTL3, MARK3, ITSN1, OTX1, STAT3, GGA2, VDAC1, PTRH1, DNAH9, PREPL, ADCY9, DDX11, NUSAP1, ZC3H7B, SMARCC2, RMND5A, CHUK, PPP1R12B, TRIB3, SDHAF2, APOBEC3C, AKAP9, NDUFAF5,
TBC1D4, LLGL1, CNTRL, RPS26, CYP51A1, ITPKB, RSU1, MARF1, MXRA7, INTS11, SH3PXD2B, PAFAH2, HNRNPR, ASAP1, TMEM41A, CHTF18, KSR1, RELL1, LRRFIP2, SLC43A3, SDE2, KANSL1, ANXA11, RBMS2, RBL1,
NDC80, REPS1, RNPEP, TRAPPC12, MYH10, RAPGEF6, MAP4K4, CPSF4, NUP153, ELOVL1, CDH13, ACTR5, CLIC1, CSNK2B, MED26, HNRNPH2, CS, FDX2, KIF3B, DIAPH2, YWHAH, DIPK1A, PELI3, SLC11A2, ATP5F1A,
ZNF507, ANAPC2, PUF60, ESS2, GFOD2, MCM7, CCDC88B, INTS12, BCR, RC3H2, HAGHL, PRDX6, RAN, PDIA3, RNASEH2A, BASP1, TOE1, GTPBP4, ASCC2, FMNL2, SDHA, SOX13, PFDN2, LMO7, DDX12P,
EEF1D, SLC25A5, SH3KBP1, RAD50, GTF2H1, SLCO3A1, IGF1R, ATL2, HNRNPUL2, ARHGEF18, ACIN1, TTPAL, SORBS2, GALNT7, CCAR2, RPL7, METTL18, ARID1A, PPP3CB, CTIF, IGFBP6, DNAJC8, PLEKHF2, PRNP, PTGES3,
NOL9, NDUFA8, LACTB, ARL6IP6, DDAH2, DDX10, HLA-C, FAHD2A, TRERF1, LYRM4, SBNO1, INTS4, DENND1A, MPV17L2, COX15, QRICH1, HACL1, FNIP1, ZNF146, NSFL1C, FAM133B, NCAPH2, EXOSC9, TRIM32, NECTIN2,
CACNA2D1, AHDC1, SRR, SQSTM1, LDHA, PHLDB2, SACK1B, SLC67A1, METAP1D, MIEF1, EIF4G3, PRKCG, TSC22D1, SP140, WDR55, QPRT, SPINDOC, NDUFA5, TDRD7, CCT5, MYO10, TINAGL1, RUFY3, HMGA1, FHIP2B,
UBQLN1, ALB, MOB1B, ATAD3C, WFS1, PSAT1, SRGAP3, MOCOS, DCAF13, TJP1, CTSB, FOSL1, DNM1L, HLA-A, LZTS1, ARHGAP8, PMEL, PRPH, ME2, MYL9, GNG10, GBA2, PRDM2, SHTN1, GIT2,
IKBIP, IFRD2, BLTP3B, NEDD4L, MTM1, VPS35L, PSMB6, SRPK1, PML, SMC1A, GPHRB, FBXO45, DCLK2, SPG11, SFXN3, ATG13, MMP14, SEC23IP, B4GALT4, ARID3A, NUP160, NUP58, EFHD1, PRKAR2A, PARK7

Gene set: HUG1N_STOMACH
Tubular Stomach Adenocarcinoma cell line (Cancer Cell Line Encyclopedia)
Link: https://depmap.org/portal/cell_line/HUG1N_STOMACH
